Organism: Homo sapiens
Source: MSigDB 2026.2.Hs, GO molecular function

Members (229):
SOAT2, SMOC1, PLA2G2D, APOB, HACL1, RTN4R, FGFBP3, PRMT8, FBN1, COL5A1, FGFRL1, AMBP, PTPRS, SULT1A1, F2, GAL3ST3, TGFBR3, KNG1, CEL, FGFR1, RYR2, ACADVL, NELL1, SULT2A1, GFRA2,
CFH, SAMTOR, RCC1, OGDHL, UST, ZCCHC4, BMP7, PAFAH1B1, SLIT2, SLIT3, TKT, NRTN, GSTM2, TPK1, SFRP1, CD34, PTCH1, CXCL11, GPNMB, LRPAP1, LANCL1, CXCL8, PCOLCE2, DBI, GSTM3,
COMP, POSTN, DPYSL3, CXCL13, PCSK6, CXCL10, ADAMTS1, GREM2, ACOT7, LPL, BSPH1, ELANE, ALK, VTN, DHTKD1, CLEC3B, COL5A3, PANK1, ADGRG1, HRG, SELL, FGFR4, SOAT1, TNXB, CRISPLD2,
METTL17, GSTP1, THBS2, PPIA, ACBD7, FGFBP1, RSPO3, COL25A1, GNS, NME1, VEGFA, APOE, TNFRSF11B, MCCC1, NDNF, ECM2, PRSS57, DMBT1, TPMT, THBS3, BMP4, ECI2, FBLN7, SETD6, MDK,
CHST15, ADAMTSL5, TENM1, HS3ST5, HACL2, PDCD5, TSR3, HEMK2, LGR6, TWSG1, SULT1A3, METTL5, SMOC2, P2RX1, GAL3ST4, SELP, ACBD6, NELL2, SERPINE2, AZU1, FGF10, ACBD5, PRELP, LIPH, FTSJ1,
EFEMP2, NAA80, ANG, SULT1A4, HSD17B12, FURIN, APOA5, ACBD3, CCDC80, HMGCR, GCDH, FGF12, DEFB106B, APLP2, FGF14, KMT5B, HDGF, SPOUT1, MOCS1, APP, THBS1, ACBD4, RTN4RL1, PCCA, PCIF1,
FSTL1, PCOLCE, MMACHC, ADGRE2, HBEGF, CHRD, SMAD4, LTF, CCN1, PTPRC, FABP1, IMPG1, CCN5, PNPLA3, ENSG00000274276, PC, GSTM4, EVA1C, PANK3, CCN2, CHST12, LIPI, FASN, SERPINA5, GSTM1,
PTGES2, COL23A1, GLRA1, ACACB, SUV39H2, TKTL2, RPL29, CCN3, RPL22, METTL3, PRMT1, ZNF146, MPO, PF4, SULT1C3, MSTN, CCN6, TKTL1, OGDH, PTGES, CCN4, DEFB106A, APLP1, FN1, MGST2,
IMPG2, ACAT1, TFB1M, TMEM184A, AGRN, AAMP, FGF1, PTN, GNMT, AOC1, H1-1, COLQ, THBS4, RSPO2, SLIT1, ZNF207, ADAMTS5, REG4, ADAMTS15, ENPP1, KMT5C, HLCS, CBS, COL13A1, TMEM120A,
GSS, CTSG, LPA, SCP2

Gene set: GOMF_SULFUR_COMPOUND_BINDING
sulfur compound binding
Exact source: GO:1901681
